# potassium channel inhibitor activity

Organism: Drosophila melanogaster
Source: Gene Ontology annotations
Aspect: molecular function
Evidence codes: IBA biological aspect of ancestor

Binds to and stops, prevents, or reduces the activity of a potassium channel.

Genes annotated directly (1):
- Wnk (Wnk kinase): enables, IBA

Identifier: GO:0019870
Parent terms: is a ion channel inhibitor activity; is a potassium channel regulator activity
